GO term: RNA polymerase III assembly
Species: Rattus norvegicus
Database: Gene Ontology annotations
Description: The aggregation, arrangement and bonding together of a set of components to form the eukaryotic RNA polymerase III complex.
Identifier: GO:1990115
Synonyms: DNA-directed RNA polymerase III complex assembly; RNA Polymerase III complex assembly
Parent terms: is a protein-containing complex assembly
Aspect: biological process
Evidence codes: IBA biological aspect of ancestor

Genes annotated directly (1):
- Pfdn5 (prefoldin subunit 5): involved in, IBA
